# Leukoencephalitis, Acute Hemorrhagic

Organism: Homo sapiens
Source: DisGeNET, all sources
Class: Disease or Syndrome

Score below 0.1, mostly text-mined (9):
- ACY1 (aminoacylase 1)
- CFI (complement factor I)
- IL1A (interleukin 1 alpha)
- IL1B (interleukin 1 beta)
- RANBP2 (RAN binding protein 2)
- TNF (tumor necrosis factor)
- SOCS2 (suppressor of cytokine signaling 2)
- NT5C2 (5'-nucleotidase, cytosolic II)
- RASL12 (RAS like family 12)

UMLS: C0014077
